# protein lysine deacetylase activity

Organism: Escherichia coli K-12
Source: Gene Ontology annotations
Aspect: molecular function
Evidence codes: IDA direct assay

Catalysis of the reaction: Removal of an acetyl group from a lysine residue in a protein.

Genes annotated directly (1):
- acs (acetyl-CoA synthetase (AMP-forming)): enables, IDA PMID:16630631

Identifier: GO:0033558
Synonyms: protein deacetylase activity
Parent terms: is a deacetylase activity; is a catalytic activity, acting on a protein
